GO term: catalytic activity, acting on DNA
Species: Xenopus tropicalis
Database: Gene Ontology annotations
Description: Catalytic activity that acts to modify DNA.
Identifier: GO:0140097
Parent terms: is a catalytic activity, acting on a nucleic acid
Child terms with annotated genes: DNA strand exchange activity (2); DNA ligase activity (3); DNA photolyase activity (3); DNA topoisomerase activity (9); DNA nuclease activity (58); transposase activity (1); ATP-dependent activity, acting on DNA (95); DNA-methyltransferase activity (5); DNA N-glycosylase activity (11); DNA polymerase activity (32); DNA demethylase activity (4); cohesin loader activity (1); tyrosyl-DNA phosphodiesterase activity (2); DNA 5-methylcytosine dioxygenase activity (2); cohesin unloader activity (2); DNA/DNA annealing activity (1)
Aspect: molecular function
Evidence codes: IEA electronic annotation

Genes annotated directly (2):
- dmc1 (DNA meiotic recombinase 1): enables, IEA
- fen1 (flap structure-specific endonuclease 1): enables, IEA

Further genes annotated to more specific terms (210):
actr2 alkbh1 alkbh2 alkbh3 ankle1 apex1 apex2 aplf ascc3 atad5 atrx bivm blm brip1 chd1 chd2 chd3 chd4 chd5 chd6 chd7 chd8 chd9 chtf18 cry-dash
dclre1a dclre1c ddx1 ddx11 dffb dhx30 dhx36 dhx9 dicer1 dna2 dnase1 dnase1l1 dnase1l1.2 dnase1l2 dnase1l3 dnase2 dnase2b dnmt1 dnmt3a dnmt3al dntt endog ercc2 ercc3 ercc4
ercc5 ercc6 ercc6l exd2 exo1 exog fan1 fancm fbh1 fto g3bp1 gen1 helb helq helz2 hfm1 hltf ighmbp2 ino80 lig1 lig3 lig4 LOC100144974 LOC100497175 LOC101734301
LOC101734517 LOC105945465 LOC108645394 LOC108647426 LOC116406574 LOC116406901 LOC116407079 LOC116407696 LOC116408836 LOC116409665 LOC116409826 LOC116410219 LOC116410834 LOC116411078 mbd4 mcm2 mcm3 mcm4 mcm5 mcm6 mcm6.2 mcm7 mcm8 mcm9 meiob
mettl4 mgme1 mlh1 mlh3 mpg mre11 msh2 msh3 msh4 msh5 msh6 mus81 mutyh neil1 neil2 neil3 nipbl nthl1 ogg1 pds5a pds5b pgbd5 pif1 pld3 pms1
pms2 pola1 polb pold1 pold3 pole polg polh poli polk poll polm poln polq primpol proser1 rad17 rad51 rad51c rad51d rad54b rad54l rad54l2 rad9a rad9b
rag1 recql recql4 recql5 rev1 rev3l rfc1 rfc2 rfc3 rfc4 rfc5 rps3 rtel1 rtl1 ruvbl1 ruvbl2 slx1a smarca1 smarca2 smarca4 smarca5 smarcad1 smarcal1 smug1 snd1
snrnp200 spo11 tatdn1 tdg tdp1 tdp2 tep1 terf1 terf2 tert tet2 tet3 top1 top1.2 top1mt top2a top2b top3a top3b trdmt1 trex2 ttf2 twnk ung wrn
wrnip1 XB5765667 XB5887600 xrcc2 xrcc3 xrcc5 xrcc6 zgrf1 zmcm3 zranb3
